GO term: protein K29-linked ubiquitination
Species: Homo sapiens
Database: Gene Ontology annotations
Description: A protein ubiquitination process in which a polymer of ubiquitin, formed by linkages between lysine residues at position 29 of the ubiquitin monomers, is added to a protein. K29-linked ubiquitination targets the substrate protein for degradation.
Identifier: GO:0035519
Synonyms: protein K29-linked polyubiquitination
Parent terms: is a protein polyubiquitination
Aspect: biological process
Evidence codes: IBA biological aspect of ancestor; IDA direct assay; TAS traceable author statement

Genes annotated directly (14):
- UBE2S (ubiquitin conjugating enzyme E2 S): involved in, IDA PMID:20061386
- ITCH (itchy E3 ubiquitin protein ligase): involved in, IDA PMID:17028573; IDA PMID:18628966
- RNF186 (ring finger protein 186): involved in, IDA PMID:23896122; IBA
- UBE3C (ubiquitin protein ligase E3C): involved in, IDA PMID:11278995; IDA PMID:25752573; IDA PMID:25752577; IDA PMID:32039437; 1 more
- RNF167 (ring finger protein 167): involved in, IDA (part of ubiquitin-dependent protein catabolic process; part of positive regulation of TORC1 signaling) PMID:33594058
- TRAF7 (TNF receptor associated factor 7): involved in, IDA (part of positive regulation of ubiquitin-dependent protein catabolic process) PMID:21518757
- TRIP12 (thyroid hormone receptor interactor 12): involved in, IDA (part of proteasome-mediated ubiquitin-dependent protein catabolic process) PMID:40928944
- PRKN (parkin RBR E3 ubiquitin protein ligase): involved in, TAS PMID:23626584
- TRIM10 (tripartite motif containing 10): involved in, IDA PMID:36972172
- UBE2T (ubiquitin conjugating enzyme E2 T): involved in, IDA PMID:20061386
- RNF126 (ring finger protein 126): involved in, IDA PMID:36563124
- RNF229 (ring finger protein 229): involved in, IBA
- UBE2D4 (ubiquitin conjugating enzyme E2 D4): involved in, IDA PMID:20061386
- UBR5 (ubiquitin protein ligase E3 component n-recognin 5): involved in, IDA PMID:21118991
